microRNA set: biotin binding (GO:0009374)
Species: Mus musculus
Database: miEAA, GO Annotations indirect mature

microRNAs (12):
mmu-miR-223-3p mmu-miR-2861 mmu-miR-3091-3p mmu-miR-3104-3p mmu-miR-344f-5p mmu-miR-3473c mmu-miR-425-5p mmu-miR-452-3p mmu-miR-691 mmu-miR-743a-3p mmu-miR-743b-3p mmu-miR-7b-5p
